glutamate receptor activity
Homo sapiens, Harmonizome dataset GO Molecular Function Annotations 2025

Combining with glutamate and transmitting the signal from one side of the membrane to the other to initiate a change in cell activity. (Gene Ontology, GO_0008066)

Link: http://amigo.geneontology.org/amigo/term/GO:0008066
Set type: molecular function
Association: gene-molecular function associations from curated gene annotations
Measurement: association by literature curation

Genes (18):
- GRIA2 (glutamate ionotropic receptor AMPA type subunit 2)
- GRIA3 (glutamate ionotropic receptor AMPA type subunit 3)
- GRIA4 (glutamate ionotropic receptor AMPA type subunit 4)
- GRID2 (glutamate ionotropic receptor delta type subunit 2)
- GRIK1 (glutamate ionotropic receptor kainate type subunit 1)
- GRIK3 (glutamate ionotropic receptor kainate type subunit 3)
- GRIK5 (glutamate ionotropic receptor kainate type subunit 5)
- GRIN2D (glutamate ionotropic receptor NMDA type subunit 2D)
- GRIN3A (glutamate ionotropic receptor NMDA type subunit 3A)
- GRIN3B (glutamate ionotropic receptor NMDA type subunit 3B)
- GRM1 (glutamate metabotropic receptor 1)
- GRM2 (glutamate metabotropic receptor 2)
- GRM3 (glutamate metabotropic receptor 3)
- GRM4 (glutamate metabotropic receptor 4)
- GRM5 (glutamate metabotropic receptor 5)
- GRM6 (glutamate metabotropic receptor 6)
- GRM7 (glutamate metabotropic receptor 7)
- GRM8 (glutamate metabotropic receptor 8)
